chloride transport
Candida albicans SC5314, Gene Ontology annotations

The directed movement of chloride into, out of or within a cell, or between cells, by means of some agent such as a transporter or pore.

Identifier: GO:0006821
Parent terms: is a monoatomic anion transport; is a inorganic anion transport
Child terms with annotated genes: chloride transmembrane transport (1)
Aspect: biological process
Evidence codes: IDA direct assay; IEA electronic annotation; IGI genetic interaction; IMP mutant phenotype

Genes annotated directly (4):
- TRK1 (Trk1p): acts upstream of or within, IDA PMID:15485849; IMP PMID:15485849; IMP PMID:19175416; IGI with SGD:S000001758, SGD:S000003665 PMID:19175416
- GEF2 (Gef2p): acts upstream of or within, IEA
- CAALFM_C604370WA (uncharacterized protein): acts upstream of or within, IEA
- CAALFM_C304360WA (uncharacterized protein): acts upstream of or within, IEA

Further genes annotated to more specific terms (1):
- SUL2 (sulfate permease)
